Organism: Caenorhabditis elegans
Source: GTRD 18.06
Method: at least one ChIP-seq meta-cluster of the factor in the promoter, -1000 to +100 bp from the transcription start site

Bound genes (75):
21ur-13616, akap-17A, C06A1.9, C07H6.2, C24H12.4, C30E1.9, C51F7.3, C51F7.4, cap-2, cdc-48.1, cmtr-1, cox-5A, cyc-2.1, ddp-1, dnj-9, dnsn-1, eelo-2, eif-3.C, F31F7.5, F31F7.6, F32D8.13, F54E7.10, F54E7.11, F56F3.10, F56F3.11,
F57A10.2, fbxb-58, fbxb-85, gmps-1, gpap-1, H41C03.3, haf-3, hex-3, ifet-1, ints-4, K07D4.2, K11H12.12, K11H12.13, K11H12.8, lig-4, lin-54, mir-52, mog-4, mrck-1, nspc-17, ntl-11, rpb-11, rpl-12, rpl-15, rpl-18A,
rpl-3, rpl-7A, rps-12, rps-3A, scpr-1, sec-61.G, set-21, ska-3, sls-2.1, sqd-1, ttc-7, W01G7.4, W03C9.9, W09C5.12, Y17G9B.5, Y24D9A.10, Y24D9A.9, Y37A1B.332, Y37A1B.333, Y37A1B.335, Y37A1B.336, Y37A1B.337, Y53F4B.47, ZK994.7, ZK994.t2

Factor: ceh-32 (Homeobox protein ceh-32)
